Disease: colitis
Species: Drosophila melanogaster
Database: Alliance of Genome Resources disease annotations
Description: An inflammatory bowel disease that involves inflammation located in colon.
Identifier: DOID:0060180
Synonyms: colitides
Parent terms: is a inflammatory bowel disease; is a colonic disease
Child terms with annotated genes: ischemic colitis (1); chemical colitis (16); ulcerative colitis (53)
Evidence codes: IEA electronic annotation

Associated genes (53):
- Akt (Akt kinase): marker via orthology, IEA based on Akt1 (Rno)
- arg (arginase): marker via orthology, IEA based on ARG1 (Hsa)
- ATPsyndelta (ATP synthase, delta subunit): marker via orthology, IEA based on Atp5f1d (Rno)
- blw (bellwether): marker via orthology, IEA based on Atp5f1a (Rno)
- bnl (branchless): implicated via orthology, IEA based on FGF10 (Hsa), FGF7 (Hsa), Fgf10 (Rno)
- cact (cactus): implicated via orthology, IEA based on Nfkbia (Rno)
- CAH1 (Carbonic anhydrase 1): marker via orthology, IEA based on Ca1 (Rno)
- CAH3 (Carbonic anhydrase 3): marker via orthology, IEA based on Ca1 (Rno)
- Cat (Catalase): implicated via orthology, IEA based on Cat (Rno)
- CatB (Catalase B): implicated via orthology, IEA based on Cat (Rno)
- CCKLR-17D1 (Cholecystokinin-like receptor at 17D1): implicated via orthology, IEA based on Cckbr (Rno)
- CCKLR-17D3 (Cholecystokinin-like receptor at 17D3): implicated via orthology, IEA based on Cckbr (Rno)
- cd (cardinal): marker via orthology, IEA based on Mpo (Rno)
- CG7497 (uncharacterized protein): implicated via orthology, IEA based on Ptger4 (Rno)
- CG9701 (uncharacterized protein): marker via orthology, IEA based on Lct (Rno)
- cnc (cap-n-collar): marker via orthology, IEA based on Nfe2l2 (Rno)
- cysu (Curly Su): marker via orthology, IEA based on Mpo (Rno)
- Dh44-R1 (Diuretic hormone 44 receptor 1): implicated via orthology, IEA based on Crhr2 (Rno)
- Dif (Dorsal-related immunity factor): marker via orthology, IEA based on Rela (Rno)
- dl (dorsal): marker via orthology, IEA based on Rela (Rno)
- Dsp1 (Dorsal switch protein 1): marker via orthology, IEA based on Hmgb1 (Rno)
- FoxP (Forkhead box P): implicated via orthology, IEA based on Foxp3 (Rno)
- fw (furrowed): marker via orthology, IEA based on Selp (Rno)
- gbb (glass bottom boat): marker via orthology, IEA based on Bmp6 (Rno)
- GlyT (Glycine transporter): marker via orthology, IEA based on Slc6a14 (Rno)
- grn (grain): marker via orthology, IEA based on Gata3 (Rno)
- Hml (Hemolectin): implicated via orthology, IEA based on Muc2 (Rno)
- Ho (Heme oxygenase): marker via orthology, IEA based on Hmox1 (Rno)
- hop (hopscotch): marker via orthology, IEA based on Jak2 (Rno)
- Hsf (Heat shock factor): marker via orthology, IEA based on Hsf1 (Rno)
- if (inflated): marker via orthology, IEA based on Itga4 (Rno)
- IKKbeta (I-kappaB kinase beta): marker via orthology, IEA based on Chuk (Rno), Ikbkb (Rno)
- krz (kurtz): marker via orthology, IEA based on Arrb1 (Rno)
- List (Lithium-inducible SLC6 transporter): marker via orthology, IEA based on Slc6a14 (Rno)
- nAChRalpha5 (nicotinic Acetylcholine Receptor alpha5): implicated via orthology, IEA based on Chrna7 (Rno)
- nAChRalpha6 (nicotinic Acetylcholine Receptor alpha6): implicated via orthology, IEA based on Chrna7 (Rno)
- nAChRalpha7 (nicotinic Acetylcholine Receptor alpha7): implicated via orthology, IEA based on Chrna7 (Rno)
- nan (nanchung): marker via orthology, IEA based on Trpv1 (Rno)
- Nos (Nitric oxide synthase): marker via orthology, IEA based on Nos2 (Rno), Nos3 (Rno)
- Octbeta2R (Octopamine beta2 receptor): marker via orthology, IEA based on Adrb3 (Rno)
- Octbeta3R (Octopamine beta3 receptor): marker via orthology, IEA based on Adrb3 (Rno)
- Pvr (PDGF- and VEGF-receptor related): marker via orthology, IEA based on Kdr (Rno), Pdgfra (Rno), Pdgfrb (Rno)
- Pxd (Peroxidase): marker via orthology, IEA based on Mpo (Rno)
- rl (rolled): marker via orthology, IEA based on Mapk1 (Rno) | implicated via orthology, IEA based on Mapk3 (Rno)
- slo (slowpoke): marker via orthology, IEA based on Kcnma1 (Rno)
- spel1 (spellchecker1): marker via orthology, IEA based on Msh2 (Rno)
- srl (spargel): implicated via orthology, IEA based on Ppargc1a (Rno)
- Tace (tace): marker via orthology, IEA based on Adam17 (Rno)
- Tehao (tehao): marker via orthology, IEA based on Tlr4 (Rno)
- TkR86C (Tachykinin-like receptor at 86C): implicated via orthology, IEA based on Tacr2 (Rno)
- TkR99D (Tachykinin-like receptor at 99D): implicated via orthology, IEA based on Tacr2 (Rno) | marker via orthology, IEA based on Tacr1 (Rno), Tacr2 (Rno)
- Tl (Toll): marker via orthology, IEA based on Tlr4 (Rno)
- Tollo (tollo): marker via orthology, IEA based on Tlr4 (Rno)

Further genes annotated to more specific terms (58):
- Alp1 (Alkaline phosphatase 1)
- Alp10 (Alkaline phosphatase 10)
- Alp11 (Alkaline phosphatase 11)
- Alp12 (Alkaline phosphatase 12)
- Alp2 (Alkaline phosphatase 2)
- Alp4 (Alkaline phosphatase 4)
- Alp5 (Alkaline phosphatase 5)
- Alp6 (Alkaline phosphatase 6)
- Alp7 (Alkaline phosphatase 7)
- Alp8 (Alkaline phosphatase 8)
- Alp9 (Alkaline phosphatase 9)
- CCAP-R (Crustacean cardioactive peptide receptor)
- CG10226 (uncharacterized protein)
- CG14882 (uncharacterized protein)
- CG34355 (uncharacterized protein)
- Cyp12a4 (Cytochrome P450 12a4)
- Cyp12a5 (Cytochrome P450 12a5)
- Cyp12b2 (Cytochrome P450 12b2)
- Cyp12c1 (Cytochrome P450 12c1)
- Cyp12d1-d (Cytochrome P450 12d1 distal)
- Cyp12d1-p (Cytochrome P450 12d1 proximal)
- Cyp12e1 (Cytochrome P450 12e1)
- Cyp301a1 (Cytochrome P450 301a1)
- Cyp49a1 (Cytochrome P450 49a1)
- Duox (Dual oxidase)
- Eph (Eph receptor tyrosine kinase)
- Gpxl (Glutathione peroxidase-like)
- GstT1 (Glutathione S transferase T1)
- GstT2 (Glutathione S transferase T2)
- GstT3 (Glutathione S transferase T3)
- GstT4 (Glutathione S transferase T4)
- Hsp110 (Heat shock protein 110)
- HtrA2 (HTRA2-related serine protease)
- InR (Insulin-like receptor)
- knk (knickkopf)
- Mdr49 (Multi drug resistance 49)
- Mdr50 (Multi drug resistance 50)
- Mdr65 (Multi drug resistance 65)
- Mp (Multiplexin)
- Mvl (Malvolio)
- nec (necrotic)
- phu (phurba tashi)
- Rho1 (Rho1)
- Spn27A (Serpin 27A)
- Spn28B (Serpin 28B)
- Spn28Da (Serpin 28Da)
- Spn28Db (Serpin 28Db)
- Spn28Dc (Serpin 28Dc)
- Spn28F (Serpin 28F)
- Spn31A (Serpin 31A)
- Spn38F (Serpin 38F)
- Spn42Dd (Serpin 42Dd)
- Spn43Aa (Serpin 43Aa)
- Spn47C (Serpin 47C)
- Spn53F (Serpin 53F)
- Spn55B (Serpin 55B)
- Spn88Ea (Serpin 88Ea)
- Spn88Eb (Serpin 88Eb)
